glutathione synthase activity
Homo sapiens, Gene Ontology annotations

Catalysis of the reaction: L-gamma-glutamyl-L-cysteine + ATP + glycine = ADP + glutathione + 2 H+ + phosphate.

Identifier: GO:0004363
Parent terms: is a acid-amino acid ligase activity; is a non-ribosomal peptide synthetase activity
Aspect: molecular function
Evidence codes: IBA biological aspect of ancestor; IDA direct assay; IEA electronic annotation; IMP mutant phenotype

Genes annotated directly (1):
- GSS (glutathione synthetase): enables, IDA PMID:7646467; IMP PMID:9215686; IEA; IBA
